Gene list: Monkeypox virus Zaire-96-I-16 hypothetical protein (gene: N3R)
Species: Homo sapiens
Database: Enrichr library Virus-Host PPI P-HIPSTer 2020
Set type: human proteins that interact, or are predicted to interact, with a virus or viral protein
Resource: http://phipster.org/

Genes (12):
- HLA-B (major histocompatibility complex, class I, B)
- STAT1 (signal transducer and activator of transcription 1)
- ESR1 (estrogen receptor 1)
- GRB2 (growth factor receptor bound protein 2)
- HLA-A (major histocompatibility complex, class I, A)
- B2M (beta-2-microglobulin)
- BRCA1 (BRCA1 DNA repair associated)
- EP300 (EP300 lysine acetyltransferase)
- STAT3 (signal transducer and activator of transcription 3)
- HLA-C (major histocompatibility complex, class I, C)
- SRC (SRC proto-oncogene, non-receptor tyrosine kinase)
- ATM (ATM serine/threonine kinase)
